Epstein-Barr virus (strain B95-8)
Homo sapiens, Enrichr library VirusMINT

Set type: human proteins that interact, or are predicted to interact, with a virus or viral protein
Resource: http://mint.bio.uniroma2.it/download.html

Genes (21):
- TRAF3 (TNF receptor associated factor 3)
- TERF2 (telomeric repeat binding factor 2)
- RBPJ (recombination signal binding protein for immunoglobulin kappa J region)
- NAP1L1 (nucleosome assembly protein 1 like 1)
- KPNA2 (karyopherin subunit alpha 2)
- C1QBP (complement C1q binding protein)
- DDX20 (DEAD-box helicase 20)
- EBNA1BP2 (EBNA1 binding protein 2)
- ZMYND11 (zinc finger MYND-type containing 11)
- KPNA1 (karyopherin subunit alpha 1)
- TRAF1 (TNF receptor associated factor 1)
- SRSF1 (serine and arginine rich splicing factor 1)
- IL10RA (interleukin 10 receptor subunit alpha)
- ORC2 (origin recognition complex subunit 2)
- CSNK2A1 (casein kinase 2 alpha 1)
- AIP (AHR interacting HSP90 co-chaperone)
- CSNK2A2 (casein kinase 2 alpha 2)
- VRK2 (VRK serine/threonine kinase 2)
- AHR (aryl hydrocarbon receptor)
- USP7 (ubiquitin specific peptidase 7)
- RABAC1 (Rab acceptor 1)
